positive regulation of TRAIL-activated apoptotic signaling pathway
Mus musculus, Gene Ontology annotations

Any process that activates or increases the frequency, rate or extent of TRAIL-activated apoptotic signaling pathway.

Identifier: GO:1903984
Synonyms: positive regulation of TRAIL-activated extrinsic apoptotic signaling pathway; positive regulation of TRAIL-induced apoptotic signaling pathway; positive regulation of tumor necrosis factor-related apoptosis-inducing ligand apoptotic signaling pathway; up regulation of TRAIL-activated apoptotic signaling pathway; up regulation of TRAIL-activated extrinsic apoptotic signaling pathway; up regulation of TRAIL-induced apoptotic signaling pathway
Parent terms: is a positive regulation of extrinsic apoptotic signaling pathway via death domain receptors; is a regulation of TRAIL-activated apoptotic signaling pathway
Regulates: positively regulates TRAIL-activated apoptotic signaling pathway
Aspect: biological process
Evidence codes: IEA electronic annotation; ISO sequence orthology

Genes annotated directly (1):
- Atf3 (activating transcription factor 3): involved in, IEA; ISO
